GO term: pancreatic D cell development
Species: Danio rerio
Database: Gene Ontology annotations
Description: The process whose specific outcome is the progression of a pancreatic delta cell over time, from its formation to the mature structure. A delta cell is a cell of the pancreas that produces somatostatin.
Identifier: GO:0003324
Synonyms: pancreatic delta cell development
Parent terms: is a columnar/cuboidal epithelial cell development; is a neuron development; part of pancreatic D cell differentiation
Aspect: biological process
Evidence codes: IMP mutant phenotype

Genes annotated directly (1):
- isl1a (ISL LIM homeobox 1a): acts upstream of or within, IMP PMID:23518338
